# Laropiprant

Organism: Homo sapiens
Source: Enrichr library MAGMA Drugs and Diseases
Set type: genes mapped to variants associated with a trait
Resource: https://github.com/nybell/drugsets/tree/main/DATA/GENESETS

Genes (9):
PTGDR, PTGIR, PTGER3, PTGFR, PTGER2, PTGER1, HMGCR, TBXA2R, PTGDR2
